# insulin-responsive compartment

Organism: Gallus gallus
Source: Gene Ontology annotations
Aspect: cellular component
Evidence codes: IBA biological aspect of ancestor; IEA electronic annotation; ISS sequence or structural similarity

A small membrane-bounded vesicle that releases its contents by exocytosis in response to insulin stimulation; the contents are enriched in GLUT4, IRAP and VAMP2.

Genes annotated directly (4):
- RAB10 (RAB10, member RAS oncogene family): located in, IEA; ISS
- EPHA5 (EPH receptor A5): located in, ISS
- MYO5A (myosin VA): located in, ISS
- RAB14 (RAB14, member RAS oncogene family): is active in, IBA

Identifier: GO:0032593
Synonyms: GLUT4 storage compartment
Parent terms: is a secretory granule
